microRNA set: CTD-2228K2.1
Species: Homo sapiens
Database: miEAA, NPInter mature

microRNAs (6):
hsa-miR-129-2-3p, hsa-miR-129-5p, hsa-miR-145-3p, hsa-miR-490-3p, hsa-miR-5195-3p, hsa-miR-6893-3p
